Organism: Homo sapiens
Source: Harmonizome dataset PFOCR Pathway Figure Associations 2024
Set type: pathway
Association: protein-pathway associations extracted from figures in published literature
Measurement: association by literature curation

Genes (13):
- MAL (mal, T cell differentiation protein (MAL blood group))
- COA4 (cytochrome c oxidase assembly factor 4 homolog)
- GLUL (glutamate-ammonia ligase)
- GLYAT (glycine-N-acyltransferase)
- MME (membrane metalloendopeptidase)
- CIT (citron rho-interacting serine/threonine kinase)
- AHCY (adenosylhomocysteinase)
- RPE (ribulose-5-phosphate-3-epimerase)
- HACD1 (3-hydroxyacyl-CoA dehydratase 1)
- ME1 (malic enzyme 1)
- DSC1 (desmocollin 1)
- HMBS (hydroxymethylbilane synthase)
- CS (citrate synthase)

Gene set: PMC10374032__F1
Genome-scale metabolic modeling and in silico analysis of opportunistic skin pathogen Cutibacterium acnes (Pathway Figure Optical Character Recognition, )
Study: PMC10374032
Link: https://pfocr.wikipathways.org/figures/PMC10374032__F1.html
